Disease: glycogen storage disease V
Species: Homo sapiens
Database: Rat Genome Database disease ontology annotations
Description: A glycogen storage disease that is characterized by onset of exercise intolerance and muscle cramps in childhood or adolescence and that has material basis in homozygous or compound heterozygous mutation in the PYGM gene, which encodes muscle glycogen phosphorylase, on chromosome 11q13.
Identifier: DOID:2746
Synonyms: glycogenosis 5; glycogen storage disease 5; Glycogen Storage Disease Type 5; glycogen storage disease type V; GSD5; GSD V
Parent terms: is a autosomal recessive disease; is a glycogen storage disease
Evidence codes: EXP inferred from experiment; IAGP association of genotype and phenotype; ISS sequence or structural similarity

Genes annotated directly (4):
- PYGM (glycogen phosphorylase, muscle associated): EXP from CTD PMID:12666117; IAGP from ClinVar; IAGP from OMIM; 47 more
- CATSPER1 (cation channel sperm associated 1): IAGP from ClinVar PMID:12118255
- ACE (angiotensin I converting enzyme): EXP from CTD PMID:12666117
- HIF1A (hypoxia inducible factor 1 subunit alpha): ISS from MouseDO
